Transcription factor: POU5F2 (POU domain class 5, transcription factor 2)
Species: Homo sapiens
Database: ChEA3 tissue library, pancreas
Content: genes co-expressed with the factor in samples of this tissue

Co-expressed genes (300):
GSG1, PDE6A, ZNF383, NPAP1, PCDHGA8, ZNF891, RP11-504P24.3, C2orf92, ZC3H8, OR7D2, HERC2P5, FCAR, SEPTIN7P2, MYCBPAP, ZNF382, ZNF665, ORC4, NUBPL, RP11-226E21.4, XKR9, CEACAM22P, ZNF713, HERC2P8, AC073333.1, SLC4A5,
FAM227A, MRPS17P1, OPHN1, XPNPEP3, ATP9B, ASPA, RP11-1023L17.1, ZNF716, EFHC1, CATSPER2, TMEM45A, GYG2P1, TSPAN10, MPV17L, ZNF674, LHFPL5, ZNF480, AGO3, AC073065.3, INSL6, C3orf62, CHRM5, AF111168.1, ZNF814, ODF2L,
FAM241A, MIPOL1, AMD1P4, RP11-551L14.4, IDO2, EFCAB6, TCF23, USP8, HYKK, ZNF556, MORC4, SKINT1L, ZNF793, CFAP97D1, BLOC1S6, ZNF527, ZNF774, ZNF791, YWHAQP5, CCL16, SLC2A11, EFCAB5, BMS1P1, FBXL20, ZNF37A,
ZNF660, CTC-281F24.3, CNKSR3, SPATA6L, ADGRD2, CYSLTR1, RP4-701O16.5, IRAK1BP1, MDM4, NANOG, ZNF490, CCDC30, TMEM266, RPAP2, ZNF37BP, TYW5, ZNF506, LRRC57, SULT1B1, TRMT10B, CRYBB2P1, HTR3B, ASB18, RP1L1, ZNF8,
TMEM212, STMND1, DNAAF1, NOPCHAP1, CFAP54, KIF6, PPP5D1P, RP11-153M7.3, REL, HTN3, DRAXIN, ZNF233, LA16C-431H6.6, ZNF280D, KPNA5, SFT2D2, ZNF101, GABPB2, TBC1D8B, SFXN2, AC010287.1, ZBTB8A, IGHVII-30-43, LRP2BP, LCLAT1,
FBXO24, KCTD19, FRK, RP11-111M22.2, ZNF675, IL12RB1, RP5-1198O20.5, ASB3, TIGD1, AC156455.2, ZC3H12D, FAM186A, CYP3A43, OPRM1, RP11-44D5.1, C5AR2, ZNF829, REDIC1, NEK5, THAP6, ZNF605, SAG, ZNF70, ZNF26, MORN3,
CTB-134H23.3, C4orf36, LRRC74B, KIAA1328, IZUMO2, CCDC122, SLC52A1, RPS6KA5, PCDHGA6, STRC, CRX, LDHAL6CP, ABHD1, RP11-526A4.1, TSEN2, TPTE2P2, SHPRH, CA5A, FSIP2, RP11-484L7.2, DRC8, CTD-2521M24.4, ZNF19, DCDC1, AP4S1,
GPR82, MDS2, LASP1NB, PKD2L2, RHBG, UBE2Q2P1, TMEM52B, ZBTB8B, DMAC2L, SCAND2P, RNF115, DFFB, FABP2, GPR155, MTRNR2L10, NIBAN3, TMEM116, CYP4F8, RP11-648O15.1, ZNF789, ATP5MGL, GNRHR2, GLB1L3, ESR2, CENATAC,
RP11-617J18.1, FBXL2, YAF2, CFAP74, RP11-333E13.4, ASTN2, ZNF273, ZNF7, NAIP, SLC26A8, RP11-454F8.2, AC110926.4, AP002962.1, CTD-2206N4.4, USP49, PCBD2, FAM106A, AC004076.7, NXNL2, CCDC169, MYLK3, BCAS4, CTC-539A10.7, RP11-286N22.8, SIRT5,
SSBP2, KCNG4, GOLGA2P5, FAM228B, C1orf167, GFRAL, SPN, SLC9A4, TAF8, CA5B, USHBP1, ZSCAN30, ARSG, HTN1, BCLAF3, TTC16, ENPP6, SLC1A6, GTF2IRD2, ADAMTSL3, CTB-167G5.6, HINFP, IQCF3, PAAF1, RP11-229P13.2,
XKR4, LRCH3, TMEM78, NECTIN4-AS1, RP11-583F2.1, RILPL1, ZNF169, RALGAPA1P1, GPALPP1, AC009060.1, TPRXL, DAPK2, FAM221A, RP11-749H20.3, ZNF529, LRRC36, MLANA, AP006285.1, AP006285.2, CYP1A2, EP400P1, SLC60A2, NPFFR1, SLFN12L, N4BP2L2,
WNT9B, LRRC37B, VPS13B, DZANK1, CCT6A3P, LRIG2, ZNF766, RP1-76C18.1, FAM153B, CFL1P1, EFCAB12, INTU, PABPC1P11, AC079753.4, AC136289.1, STPG1, ATP1A4, SPRYD4, TNFRSF9, RP11-570L14.1, BAZ2B, TCEANC2, SCN1A, PSPN, FBXW12
